Progenitor cell, Thymus
Mus musculus, CellMarker 2.0

Cell Ontology: CL:0011026
Papers: Multipotent RAG4+ progenitors emerge directly from haemogenic endothelium in human pluripotent stem cell-derived haematopoietic organoids. Nature cell biology 2020 (PMID 31907413)
Tissue: Thymus
Condition: normal

Marker genes (1):
- Rag1 (recombination activating 1): experiment (PMID 31907413)
